Organism: Homo sapiens
Source: miEAA, miRBase Seed family mature

microRNAs (2):
- hsa-miR-3127-3p
- hsa-miR-6756-3p

microRNA set: CCCCUUC
